# gga-miR-6569-3p

Organism: Gallus gallus
Source: miRDB v6.0
Method: targets predicted by MirTarget, scored from 50 to 100; a score above 80 is most likely real

Predicted targets, score 80 to 90 (35):
AUTS2, TTC14, RASA2, GPR87, SMG1, MIPOL1, HIF1A, SBF2, ZFPM2, IL31RA, HDAC9, KCNH8, RPRD1A, RBKS, LRPPRC, TFDP1, ZHX2, PTH, PACRGL, PLCB4, PDZK1P1, MEIS1, MRPL47, RINT1, MED21,
MYPN, THSD7A, ZMYND8, CPT1A, DIRC2, LRRC1, MANSC4, ERG, C26H6ORF222, TRABD2B

Predicted targets, score 90 to 100 (12):
ELOVL6 FAM210A TMEM182 ATRX RUNDC3B HNRNPR TIMP4 NDFIP2 PTN BPGM HAPLN1 BG8

Transcript models since retired from RefSeq, score 80 or more (38):
- XM_015283162
- XM_015287278
- XM_425704
- XM_015296701
- XM_015283483
- XM_015300252
- XM_015278204
- XM_015277946
- XM_015296684
- XM_015287276
- XM_015284906
- XM_015275351
- XM_015297546
- XM_015280597
- XM_015278496
- XM_015300256
- XM_004942018
- XM_015283435
- XM_015283812
- XM_015287280
- XM_015286384
- XM_015275348
- XM_015283485
- XM_004941932
- XM_015287275
- XM_015296683
- XM_004941933
- XM_003641410
- XM_015296685
- XM_015297543
- XM_015277235
- XM_003641409
- XM_015287281
- XM_015297545
- XM_015284905
- XM_015286383
- XM_015286795
- XM_015300112
